arylamine N-acetyltransferase activity
Escherichia coli K-12, Gene Ontology annotations

Catalysis of the reaction: acetyl-CoA + an arylamine = CoA + an N-acetylarylamine.

Identifier: GO:0004060
Parent terms: is a N-acetyltransferase activity
Aspect: molecular function
Evidence codes: EXP inferred from experiment; IBA biological aspect of ancestor; IDA direct assay; IEA electronic annotation

Genes annotated directly (1):
- nhoA (arylamine N-acetyltransferase): enables, IDA PMID:10806332; EXP PMID:23452042; IEA; IBA
